Relations of Homo sapiens CAPRIN2 in curated interaction databases, through Pathway Commons

CAPRIN2 interacts with AUP1 (IntAct/BioGRID) [PMID 22119785]; BRD2 (BioGRID) [PMID 31753913]; COPS6 (IntAct/BioGRID) [PMID 21145461]; FAM8A1 (IntAct/BioGRID) [PMID 22119785]; FERMT2 (IntAct) [PMID 31413325]; FXR1 (BioGRID) [PMID 29395067]; FXR2 (BioGRID) [PMID 29395067]; LRP5 (IntAct/BioGRID) [PMID 18762581]; LRP6 (IntAct/BioGRID) [PMID 18762581]; MEOX2 (BioGRID) [PMID 32296183]; NPM1 (IntAct/BioGRID) [PMID 30021884]; PEX5 (IntAct/BioGRID) [PMID 25416956]; PTEN (BioGRID) [PMID 30631154]; RARA (BioGRID) [PMID 30021884].